Organism: Homo sapiens
Source: Enrichr library Enrichr Submissions TF-Gene Coocurrence
Set type: genes that most often occur with a transcription factor in gene lists submitted by users
Resource: http://amp.pharm.mssm.edu/Enrichr

Genes (299):
NCOR1, FOXP1, SDK1, APC, NIPBL, SERPINB8, PTPRD, PXDN, HHAT, PCDHGA5, RPTOR, PKN1, NRG1, ZNF236, DOCK5, BACH2, ABLIM1, CDC42BPA, MACROD2, NR3C1, SEMA5A, SCAPER, WDR7, MGA, KCNMA1,
PTPRJ, NRIP1, AURKB, ZFHX3, STAG1, CREBBP, WNK1, EP300, AKAP9, BAZ2B, ANK3, ARID1A, SPEN, ARID5B, POLR1G, ATXN1, QKI, PRKCSH, TRAF3, MYOF, PRKDC, MELTF, KIF26B, DOCK9, CDK6,
PRKCA, PLCB1, ATRX, USP9X, CACNA1C, CELF2, NEDD4L, CNOT1, EPRS1, LRBA, CAMTA1, HOOK1, AFF1, KMT2C, TCF12, CEP192, EGFR, REV3L, FLNB, ARHGAP24, FAT1, POLR1B, SYNE1, CHD6, PRKCE,
CDK14, FMN1, DMD, NCOR2, ASAP1, RALGAPA2, MEF2C, NOL10, EFNA2, ARID1B, TRPS1, CHD7, MAML3, PDPK1, SNX29, CTDSP2, SETD2, CHD9, RAPGEF6, ARHGAP42, UBR4, MECOM, PTPRG, TCF20, TRIM33,
CSMD1, MAST4, RUNX1, GPI, NIN, HOOK2, SYNE2, BBX, AGO2, HDAC9, BCL11A, YLPM1, ATP11A, KNL1, KMT2A, ITPR1, AKAP13, EGR1, NFAT5, DST, NRXN1, ROBO2, FANCA, CLOCK, SMARCA2,
FRYL, NF1, POLR2A, SON, BPTF, NOL6, AGAP1, ZEB2, PARD3B, LRIG1, FER, MED13L, GLI2, ROBO1, ITGB1, NRXN3, DOCK10, CFLAR, LCOR, ASTN2, TRIO, BDP1, AUTS2, PSD3, ADGRV1,
FNDC3B, MYC, BRCA2, PDE4D, RNF213, DIP2B, JMJD1C, DPYSL2, RANBP2, TRRAP, GLI3, KANK1, LGALS12, ZMYND8, SAMD4A, GIGYF2, DMXL1, CREB5, KLF12, TNRC6A, MYO9A, VPS13D, HERC1, ANK2, PRRC2C,
KAT6A, FRMD4A, HOOK3, AHNAK, TCF7L2, NCKAP5, DYNC2H1, NAV2, SIPA1L2, TNRC6B, ATXN7, CHD2, CELSR1, MBNL1, CMIP, CADPS2, SORBS2, SMAD3, ANKRD12, DISC1, AAK1, DOCK4, RFX3, VPS13A, MPRIP,
NCOA2, EIF4G3, LNPEP, DYRK1A, LMO7, DOCK1, WWOX, TEAD1, ANKRD11, ZNF292, SORBS1, ITM2C, TANC2, ERC1, CTNND2, THOC2, USP34, TNS3, RPS6KA2, ASH1L, NFIA, KMT2E, TCF4, IGF1R, MYH9,
DDR2, SVIL, ALMS1, PIGU, ITPR2, EPC2, ASXL2, DENND1B, SPTBN1, TET2, DIP2C, CBLB, VPS13C, CEP350, HDAC4, SRCAP, PIK3R1, RERE, VPS13B, MYCBP2, WDFY3, SLC8A1, DPYD, ZNF516, PRG2,
RIF1, SETBP1, DYNC1H1, MCC, RREB1, MDN1, SRGAP1, ZBTB20, CUX1, MBD5, TTN, RAPGEF2, HNRNPU, DAAM1, UTRN, HUWE1, UBR3, DHX15, TAOK1, MAGI1, SBF2, SASH1, RORA, DIAPH3, SMG1,
FOXN3, MED13, UBR5, PDE4DIP, NSD1, DLG1, PTPRM, BIRC6, MCPH1, NCOA3, DHX8, ZMIZ1, EXOC6B, HELZ, BLTP1, PITRM1, LPP, ASCC3, DLC1, BCL2, NBEA, MACF1, HIVEP2, HERC2

Gene list: ZNF407
